Organism: Homo sapiens
Source: miEAA, NPInter precursor

microRNAs (1):
- hsa-mir-320a

microRNA set: FKBP1A
